Compound: TRIBROMSALAN
Species: Homo sapiens
Database: DGIdb

Targets (4):
- AR (androgen receptor): DTC
- MAPT (microtubule associated protein tau): DTC
- PPARD (peroxisome proliferator activated receptor delta): DTC
- VDR (vitamin D receptor): DTC
